Organism: Mus musculus
Source: miEAA, GO Annotations indirect mature

microRNAs (14):
mmu-miR-145a-5p, mmu-miR-146a-3p, mmu-miR-146a-5p, mmu-miR-149-5p, mmu-miR-219a-5p, mmu-miR-24-3p, mmu-miR-30e-5p, mmu-miR-340-5p, mmu-miR-34b-5p, mmu-miR-363-5p, mmu-miR-501-5p, mmu-miR-5107-5p, mmu-miR-590-3p, mmu-miR-7b-5p

microRNA set: regulation of relaxation of cardiac muscle (GO:1901897)
